# ceramide-1-phosphate phosphatase activity

Organism: Rattus norvegicus
Source: Gene Ontology annotations
Aspect: molecular function
Evidence codes: IDA direct assay; IEA electronic annotation; ISO sequence orthology; ISS sequence or structural similarity

Catalysis of the reaction: ceramide-1-phosphate + H2O = ceramide+ phosphate.

Genes annotated directly (3):
- Plpp3 (phospholipid phosphatase 3): enables, ISS; IEA; ISO
- Plpp2 (phospholipid phosphatase 2): enables, ISS; IEA; ISO
- Plpp1 (phospholipid phosphatase 1): enables, IDA PMID:10359651; ISS; IEA; ISO

Identifier: GO:0106235
Parent terms: is a lipid phosphatase activity
